# YSK1 (serine/threonine kinase 25)

Organism: Homo sapiens
Source: KEA3, The Kinase Library library
Content: substrates predicted from peptide-array kinase motifs

Predicted substrates (919):
CAMSAP3, DNAJB1, USP43, TOR1AIP1, LMNA, PCGF2, PHLPP1, CLCN1, ACAP1, APLP2, LLGL1, KDM1A, LSG1, MYH2, ARF3, NUMA1, H2BC5, NLGN4X, H2AC20, EIF2AK2, SNAPIN, RAP1GAP, SF3B1, KIF13A, JMJD6,
DCLRE1C, PTDSS1, RGPD4, CACNA1B, PRAG1, GRIN1, UTP25, HNRNPA0, ARHGEF3, ARPC4-TTLL3, PRKACG, SLC20A2, BAIAP2L1, JUP, ARHGAP32, SCAF4, VCL, TTBK1, HASPIN, ACTG1, ELMO2, SSH2, MPHOSPH6, LRCH1, TBC1D4,
PINK1, AKAP6, RNF123, MYH13, H3C3, HOXA9, AK2, KCNQ4, KIF14, RALA, CPSF7, APTX, DRD2, EPS8L2, GMNN, CD6, CLTC, ARHGAP21, SLC49A4, LPAR1, KHDRBS1, RPL3, SERF2, NHERF1, TRPM8,
HYCC1, ZNF407, TRMO, DST, MAP7D3, ATG4B, SLC44A2, SRSF2, MYO10, MYBPC2, NAV3, PTPN3, AFAP1, CDK11A, MTMR10, SORBS3, TAOK2, PAPSS2, ABCC5, KCNQ3, NHSL1, H2AC18, CSPG4, RPL15, H3-7,
ANAPC1, CABLES1, TLN2, BANK1, MTSS2, CCDC88A, ADRA2A, HECTD1, SLC6A4, ARAP3, BCAR3, RAF1, MYH9, TAMALIN, HSPB8, SLC45A4, RACGAP1, TRA2B, LTB4R, SCARF2, RHBDF2, FRYL, PPP1R14D, SYT6, SCN1A,
ATP2B2, ANKRD33B, NSFL1C, CORO1A, PRM2, HECW1, PRKCD, GPKOW, VIM, DCAF1, SLC1A3, H3C13, RPS27, FOXO1, MAP4K2, ACTG2, RGPD5, TRPV4, KLF10, TRIO, WDR37, TNS2, HSD17B4, EIF4A3, SOCS6,
ATP2B4, PA2G4, PGAM1, H3C15, RAB3A, PPFIBP1, RELB, PLEKHO1, DSP, H2BC6, FXYD1, LIMK1, COBL, ATOX1, MCTS1, BORA, SGCA, PKP2, RAB40C, KTN1, NUSAP1, CASKIN2, KCNJ8, LPP, CSNK2B,
SIAH1, JPH1, PARD6G, PEBP1, DENND1C, PLEKHA3, PDCD10, TNIK, PRKACB, SOX9, UPK3BL1, KIF2A, GSDME, H2BC7, MAP3K21, SHB, CDR2L, MAP3K7, KIAA1671, REPS1, LATS2, SBNO1, GMIP, EPS8, BAG6,
ABI2, LAD1, GIPC3, MINK1, USP15, ILF3, SBF2, CYFIP1, AFDN, STK39, SNRK, POF1B, PIGB, HNRNPA1L2, PKD2, FGF1, SMCR8, SRCAP, LUC7L2, GANAB, DAB2IP, PHIP, UBASH3B, VCP, TBC1D5,
KIF2C, OTUD4, REV3L, MAP3K5, NR2F6, EFCAB14, KIFC1, BCLAF1, PTPN1, SH2B1, H2AC19, MYH8, STK38L, ATP8B2, TNFRSF4, PRP4K, TSLIG3A, MICALL1, RELL1, TMPO, ADAR, ZNF638, STK11, ZC3H11B, GTSE1,
EEF1A2, AHR, ECE1, POLR3D, DKC1, AGTR1, TSN, NDE1, H2BC12L, CTNND1, SATB1, DAPK3, KATNA1, YWHAG, IRS1, CDC42BPA, ARHGAP18, UBR5, IRF3, PLEKHG1, ARHGAP25, UFL1, ADCY2, DCBLD1, DCBLD2,
ZMYM3, TUT7, GPRC5B, TTN, PI4KA, AGPS, CASS4, TAF2, KRIT1, FOXK2, PUM1, TBC1D1, UFD1, RAB3C, CLINT1, H3C7, MOB3A, RPS3A, SAMD14, SCN5A, BOD1L1, DDX17, NHS, NRF1, PLEC,
PKN1, GARRE1, ZNF592, H2BC10, KCNQ2, CNN1, AURKB, FLNA, CLK3, USP54, ERBB2, CTTN, TUBA1C, CAVIN3, EEF1A1, CAPZB, KCNH2, H2BC13, TBC1D3, LRP2, RAB44, H3-4, FGG, TMEM238, PHLDB2,
CD1D, PYM1, SRC, SENP3, ARPC4, TARS1, SSH1, CLCN7, HYCC2, PDLIM5, HNRNPA3, CHD1L, PLD2, HAUS8, FHOD1, ZDHHC18, DIP2B, GIT1, MADD, UNK, KCNA5, ORAI1, UNG, DNMBP, KCNJ12,
USP6, H3C4, MCTP2, PRRC2C, PPP2R5C, H2BC15, SH2D4B, SNRPA1, NF2, CYTH3, HDAC5, SAPCD2, SYK, CYTH2, AKAP5, MCM2, PHF2, EVA1B, ARHGAP17, DHRS11, SRARP, PLSCR1, RIC3, LRRFIP2, APC,
H3C1, TP53, VHL, ARF4, CCT3, ERBB4, FOXG1, SRSF8, TUBA3D, SRRM2, NOS3, CSNK1D, ECT2, DLG5, DGAT1, NEO1, LIX1L, UBXN1, VPS37B, ATP2B1, PRKACA, PFKFB2, MYH3, SUPT16H, PLD1,
H2AC6, KIF3A, TNNI3, DIAPH2, ARHGEF26, PARVB, PHACTR4, MYL9, HOOK2, FNBP1, FSCN1, ENAH, NOSIP, SCNM1, RACK1, SACK1H, LIMS1, PPP1R11, KIRREL1, RGPD6, ILK, VDAC1, SLC12A2, BLTP2, NHSL3,
TNS1, KIF13B, FBXW7, MAFG, H3C11, ASPSCR1, WIPF2, GPRIN1, KCTD10, H2AC21, THRAP3, PLEK, AFAP1L1, TRAF2, GCLM, ADGRL1, EHD2, RING1, SHC1, CDC25A, KCNJ1, EXOC3L4, OSBPL9, SACK1F, ZC3H11A,
ALYREF, CLK2, UBE2O, ACTC1, ARMC1, CDK17, STIM1, HERC2, ADAM10, PRR5L, EGFR, KIAA1549L, PACSIN2, VEPH1, OBSCN, MCRIP1, TMEM169, GDI2, KCNN4, ACO1, MAP4K3, AMER1, TGM1, EXPH5, AK3,
FEN1, SRSF7, PKP3, IDH2, IRS2, PARVA, DDX1, TP63, ARHGAP35, GPATCH8, DGKG, NR0B2, FOXA2, TUBA3E, RANBP2, H2BC4, AKTIP, CDCA2, RAPH1, GLUL, TPD52L2, WDR13, PITPNB, CAVIN2, H2BC21,
RGPD8, RDX, HNRNPF, TTF1, USP35, RBMX, YWHAB, SCAMP4, SLC12A5, EDNRA, PLEKHA5, PIP4K2A, YBX3, MORF4L2, LEMD2, CASR, INF2, PLK4, RPL4, RBM25, CEP170B, CCDC85C, DHCR24, SYNE2, NF1,
VDAC2, MAD1L1, ATP5F1A, DOCK10, PAK6, BORCS6, ATM, RICTOR, PGAM2, PDCD11, CDKN2A, STK3, BUB1, ITCH, MYBPC1, SEPTIN9, USP32, MAP3K3, HSP90AA1, RCC2, KAZN, TUBA3C, OSBPL1A, NCF4, CYBA,
VRK2, LZTS2, H3-3B, CENPC, GMPR2, RAB8A, PPP2R5A, SRSF4, SMPD3, TTC7A, MTCL2, BIRC5, SENP1, POLDIP2, PPM1H, SH3RF2, LRCH2, NKTR, ITGB4, STK26, HCN2, NCAPH, MSH6, ABCB1, PLCH1,
CDK11B, RPL12, PAK2, FOXK1, TRPC1, ANK2, IL2RA, H3C8, PLEKHG3, VDR, CACYBP, ERN1, DLGAP4, ASIC2, LRRFIP1, HRH1, NEDD4L, RELA, SYDE1, MACF1, PPP1R13L, H2BC18, CREBBP, TUBA1A, CASP3,
RAI14, DNPH1, KCNQ1, MEPCE, PRPF31, CLASP1, ELF1, EZR, POLR1G, IFI16, UTP15, RFX7, TCF3, FOXO3, CARHSP1, ARHGAP45, FMNL2, KCND3, S1PR1, EPS8L1, SHOC2, GIT2, ZCCHC17, FHDC1, TRPV6,
MYO9B, PUM2, NOXO1, F11R, CDK16, CDCA8, HNRNPH3, RASGRP3, MYH1, NUP93, AQP9, VDAC3, SYNM, ERBIN, CBX3, RAB23, CARD9, MYO3A, ADRB1, HNRNPA1, H2BC12, FHL1, DUOX1, ATF2, LLGL2,
DLG1, DES, NCF1, FTSJ1, SLK, RASGEF1A, ASAP1, H1-2, NUP133, NOTCH2, RAB8B, ARVCF, ATG16L2, ACTA1, H3C12, CDK1, MAZ, FXN, NR1I3, TERF1, STX4, KLF4, AHNAK, ARF1, ACTB,
DIP2A, AGMO, MED29, NOP56, ARHGAP9, TMUB1, BRAF, OBI1, TRPM7, RASGRP1, STK10, NONO, PPP2R5D, P2RY2, GNS, NOLC1, CIC, EVI2A, MYH14, LIG3, SIK3, MSX2, KIF23, RRAS, ATOSB,
KIAA0930, MAP4K1, PRRC2A, SLX9, ELFN1, KIT, POM121C, ACIN1, MYH7, PTPN6, XRCC6, CD226, PELI1, H2AX, STRN3, MICALL2, NUMB, VRK1, LETM1, PTPN18, EPB41L4B, MSN, BDP1, NPM1, GPI,
LIMK2, ATP8B1, CLDN18, SRI, HABP4, PNP, CHEK2, TMEM74, PRKG1, COBLL1, FLOT1, GIMAP1-GIMAP5, RASSF1, MYOD1, PFKP, LATS1, GSTA4, NAV2, DNAJC6, LRRK2, ZNF830, HPSE, DNTTIP2, PARD6B, BMPR2,
MYO6, NOP2, DOCK7, DIP2C, DENND1A, H2BC9, TAOK1, MCM4, FRMD4B, CD5, NFKB2, DOCK5, MMP14, TAGLN2, TUBA1B, BLM, PLA2G4A, CASKIN1, PPP1R12A, DAPP1, BUD13, GPR37, RAB3D, PDLIM3, CDK5,
NSD1, RASAL3, MKI67, GARS1, AP2B1, BIN1, H2BC8, HUWE1, PRRC2B, GIPC1, RPL7, NDRG2, TMEM245, PKP1, STK38, CXADR, ZDHHC8, SRGAP2, HNRNPL, ABLIM1, CHD1, RAB3GAP1, RGPD2, KLF2, RPP38,
PEG3, SLC6A3, RIPK3, ADRA1D, RAB25, FCGR2A, CD36, H3C6, REEP3, CYTH1, ABCC4, PLXNB1, TICRR, CHAF1B, NOP16, ZFYVE26, PIMREG, MICAL1, FRAS1, CUX1, RBMXL1, VTN, GPX1, CEP135, RGPD3,
P4HA1, HNRNPA2B1, KIN, KPNA2, SAC3D1, TJP1, RASA1, PTTG1, STON2, H3C14, NPR1, KIAA1217, EIF4E, IRS4, MARCKSL1, ZNF687, KMT2B, DYNC1H1, CYP2E1, MTSS1, H3C2, ACTA2, TTI2, NPHP4, PTPN14,
PDXDC1, ABI1, C2CD2L, WDR11, TRIOBP, PDE4DIP, NUP35, SAFB, FGD3, RASSF8, EHD4, CNOT12, SACK1B, CAPN1, EIF4G1, HSP90AB1, MTF2, FLII, ALDOB, CDCA3, PAK4, NOX5, WIPF1, SUN1, FERMT3,
MOB1B, KDM5A, MOB1A, CCDC8, INCENP, MARCKS, P4HB, KSR1, PTGDR2, BICD1, SHANK3, BLVRA, H2BC14, MAPK15, CEP72, CTNNB1, TANC1, LARP1, CGN, AATF, RET, TRIP12, TJP3, FRK, RGPD1,
ARHGAP11A, MRE11, STK4, PPL, SETD1A, H3-3A, MARCHF7, TLN1, RAB3B, SKP2, MAP3K11, H3C10, MUC1, AIP, RPS27L, BAX, PRKDC, STYX, CDC42EP1
